Organism: Mus musculus
Source: miEAA, GO Annotations indirect mature

microRNAs (6):
- mmu-miR-136-5p
- mmu-miR-22-3p
- mmu-miR-7b-5p
- mmu-miR-883a-5p
- mmu-miR-15a-5p
- mmu-miR-301b-3p

microRNA set: lamellipodium organization (GO:0097581)
